Human papillomavirus E1 (gene: E1)
Homo sapiens, Enrichr library Virus-Host PPI P-HIPSTer 2020

Set type: human proteins that interact, or are predicted to interact, with a virus or viral protein
Resource: http://phipster.org/

Genes (28):
- TERF2 (telomeric repeat binding factor 2)
- VCAM1 (vascular cell adhesion molecule 1)
- GRB2 (growth factor receptor bound protein 2)
- BRCA1 (BRCA1 DNA repair associated)
- VCP (valosin containing protein)
- STAT3 (signal transducer and activator of transcription 3)
- YWHAH (tyrosine 3-monooxygenase/tryptophan 5-monooxygenase activation protein eta)
- YWHAG (tyrosine 3-monooxygenase/tryptophan 5-monooxygenase activation protein gamma)
- TRIM28 (tripartite motif containing 28)
- TERF1 (telomeric repeat binding factor 1)
- SQSTM1 (sequestosome 1)
- YWHAZ (tyrosine 3-monooxygenase/tryptophan 5-monooxygenase activation protein zeta)
- SFN (stratifin)
- ELAVL1 (ELAV like RNA binding protein 1)
- NPM1 (nucleophosmin 1)
- SRC (SRC proto-oncogene, non-receptor tyrosine kinase)
- TARS1 (threonyl-tRNA synthetase 1)
- ATM (ATM serine/threonine kinase)
- TAP2 (transporter 2, ATP binding cassette subfamily B member)
- YWHAB (tyrosine 3-monooxygenase/tryptophan 5-monooxygenase activation protein beta)
- YWHAE (tyrosine 3-monooxygenase/tryptophan 5-monooxygenase activation protein epsilon)
- YWHAQ (tyrosine 3-monooxygenase/tryptophan 5-monooxygenase activation protein theta)
- ESR1 (estrogen receptor 1)
- FN1 (fibronectin 1)
- SIRT1 (sirtuin 1)
- PRPF40A (pre-mRNA processing factor 40A)
- TK1 (thymidine kinase 1)
- STAT1 (signal transducer and activator of transcription 1)
